Organism: Mus musculus
Source: TransmiR v3, ChIP-seq

Level 1: binding at a predicted promoter (1):
mmu-mir-101c

Transcription factor: Nup153 (nucleoporin 153)
